lethal congenital contracture syndrome 9
Mus musculus, Alliance of Genome Resources disease annotations

A lethal congenital contracture syndrome characterized by multiple flexion and extension contractures resulting from reduced or absent fetal movement that has material basis in homozygous mutation in the GPR126 gene on chromosome 6q24.

Identifier: DOID:0061265
Synonyms: ADGRG6-related condition; LCCS9
Parent terms: is a lethal congenital contracture syndrome
Evidence codes: IEA electronic annotation

Associated genes (1):
- Adgrg6 (adhesion G protein-coupled receptor G6): implicated via orthology, IEA based on ADGRG6 (Hsa)
